Transcription factor: TBX5 (T-box transcription factor 5)
Species: Homo sapiens
Database: ChEA3 tissue library, osteoblast
Content: genes co-expressed with the factor in samples of this tissue

Co-expressed genes (299):
TBX4 OLFM4 F10 TCIM FOXF1 EIF4BP2 CTD-2545G14.7 RP11-78F17.3 PCDH8 SALL1 TBX3 FOXF2 MEIS1 SNX19P2 AC018738.2 CHRM2 LYPD3 TWIST2 PSG9 COL7A1 SOCS1 CPXM2 CFAP126 HLA-H HOXD12
MASP1 S1PR3 SIM1 ISL2 MAB21L1 ACVRL1 ALDH1A1 LINC02572 SOD3 SFRP1 RP3-509I19.1 ACKR4 DKK1 RPL3P2 TERT CLIC6 RAB3D DAB1 PGM5P4 OAF ISL1 ADCY3 PRKG2 IRAK3 RIPOR3
ECE1 GLRXP3 HOXC13 CNNM1 ZNF519P3 SHC3 EPHB6 OSR2 AC114755.3 BRINP2 CRABP1 ADH1B TNFSF13B SYPL2 PLEKHA6 WNT2 SERPINH1P1 MAGEC2 SHOX2 CTA-351J1.1 OTULINL BHLHE22 ADAM33 CEBPB RGL3
PGM5 ADM ANO4 FBLN2 RASL11A CIMAP1B CLDN7 PSG10P ZNF536 SERINC2 CYP7B1 APCDD1 TTTY25P RP11-169K16.8 SAA2-SAA4 CD79B EEF1A1P10 RP11-461G12.2 UNC93B2 HOXD13 RP13-88F20.1 ATP5F1EP2 ADH1A PDZK1IP1 LMTK3
GRK5 NYNRIN PTK2B STRA6 IRS2 CHRDL1 PRIMA1 SLC10A6 CYP19A1 GLDN C3 TNFAIP2 APOD HOXC11 SOD2 SECTM1 CDC20P1 PRSS59P JAK3 IRX1 RSPO4 SHOX RPL36A-HNRNPH2 GPRC5B IL15RA
OR7E4P HCG4P11 BATF2 REXO1L2P CNN2P1 PISD C1QTNF1 TLE1 GPR153 XXBAC-BPG246D15.9 RP11-589F5.4 CTD-2410N18.5 EDNRB GJD3 ATP6V0CP3 HPSE2 HSD11B1 PCDH8P1 STK24P1 MGAT1 MYLKP1 ARID3A GRIN2D GPX1P2 ATXN7L2
SLC39A8 RPL39P5 TRANK1 RASL11B CHKB-CPT1B RP11-111F16.2 SIRPAP1 GLUL CDC42EP4 RP1-4G17.5 FBLN1 TNFSF12 SAA2 ADGRD1 TBX2 STAT5B GRTP1 IRF2BPL FAM167B CLU CH17-478G19.2 SNCAIP CEBPD CSF3 LGALS9
ZDHHC23 RARRES1 CLDN23 TRHDE CAMK2N1 ZNF703 TDRD10 ROM1 IRX2-DT POU2AF3 RASL12 SSTR1 CIDEB STOM HNRNPA1P69 POM121L7P RP11-15E1.6 PSG3 AGTRAP FYB1 DPT SUCLA2P1 PSG4 RBMS1P1 C1R
NYAP1 ALDH3B1 MBL1P TYMP LLFOS-48D6.2 SLC26A6 RP11-134F2.7 C1RL CTD-2576F9.1 GRAMD1A CD7 AC069368.3 PRR5 SERPING1 OR7D4 CAPN3 CP NAMPTP1 PSG11 PITX1 EIF4A2P3 SORBS1 RP11-1035H13.3 S1PR2 EHD3
LDB1 TBKBP1 TNIP2 MARCHF10 ADRA1B C22orf15 KRT38 GATA2 OR13C2 RPS15P5 ZFP36 ADGRA2 CD1D IL4I1 NDN DNAJA1P2 RP11-44N12.4 MSMP GOT2P3 RP11-396M11.1 OSBPL5 XPC EEF1A1P1 CBX7 TCIRG1
HSP90AA6P CSF1 TNFSF14 YPEL4 AC002310.13 KRT8P48 RP11-815N9.2 CLUHP1 CTD-2230M5.3 DEFB129 KRTAP13-6P MED15P4 NDUFA5P8 RP11-715L17.1 RPL7AP12 TIMM17BP1 TRIM51DP TRABD2A ASTN1 AC234582.2 CPSF1 GGTLC2 PKD1L2 SHROOM3 RGCC
CLEC11A PSG7 KCNIP2 POM121L9P CCDC71L POM121L1P POR LY75-CD302 CD248 PRLR EEF1A1P36 TAPBP FAM167A RP11-46D6.4 RP11-831H9.11 MTATP6P13 KCNJ8 POM121L3P EEF1A1P4 GRIA1 CRTC1 DMRT2 RP11-805F19.4 PHF5AP1
